Organism: Schizosaccharomyces pombe
Source: PomBase single-locus phenotype annotations

Genes whose perturbation gives this phenotype (4):
- skb15 (p21-activated protein kinase inhibitor Skb15): skb15+ (wild_type, Knockdown, microscopy) PMID:12764130
- cdr2 (serine/threonine protein kinase Cdr2): cdr2+ (wild_type, Overexpression, microscopy) PMID:9843577
- rho1 (Rho family GTPase Rho1): rho1+ (wild_type, Overexpression, cell growth assay) PMID:10651902
- myo2 (myosin II heavy chain myo2): myo2delta (deletion, microscopy) PMID:9182664

Further genes annotated to more specific terms (1):
bgs1

Phenotype: inviable branched, elongated, multiseptate vegetative cell
A cell morphology phenotype observed in the vegetative growth phase of the life cycle in which a cell is inviable, forms one or more branches near a septum, is elongated, and has more than one septum.
Identifier: FYPO:0003413
Synonyms: inviable branched, elongated, multiseptate cell during vegetative growth; inviable branched, long, multiseptate cell; lethal; branched, elongated, multiseptate vegetative cell
Parent terms: is a branched, elongated, multiseptate cell; is a inviable elongated multiseptate vegetative cell; is a inviable branched, elongated vegetative cell
Child terms with annotated genes: inviable branched, swollen, elongated, multiseptate vegetative cell (2)
